Organism: Xenopus laevis
Source: Alliance of Genome Resources disease annotations
Evidence codes: IEA electronic annotation

Associated genes (226):
- keap1.L: implicated via orthology, IEA based on KEAP1 (Hsa)
- prnp.S: implicated via orthology, IEA based on PRNP (Hsa)
- lrrc32.2.L: marker via orthology, IEA based on LRRC32 (Hsa)
- sod3.L: implicated via orthology, IEA based on SOD3 (Hsa)
- edn1.S: implicated via orthology, IEA based on EDN1 (Hsa)
- slc6a4l.L: implicated via orthology, IEA based on SLC6A4 (Hsa)
- cyba.L (cytochrome b-245 alpha polypeptide L homeolog): implicated via orthology, IEA based on CYBA (Hsa)
- crhr1.2.L: implicated via orthology, IEA based on CRHR1 (Hsa)
- cxcl9.S: marker via orthology, IEA based on CXCL9 (Hsa)
- grik5.S (glutamate receptor, ionotropic, kainate 5 S homeolog): implicated via orthology, IEA based on GRIK5 (Hsa)
- c3.L: marker via orthology, IEA based on C3 (Hsa)
- serpina3.L (serpin peptidase inhibitor, clade A (alpha-1 antiproteinase, antitrypsin), member 3 L homeolog): implicated via orthology, IEA based on SERPINA3 (Hsa)
- lrp1b.S: implicated via orthology, IEA based on LRP1B (Hsa)
- csmd1.L: implicated via orthology, IEA based on CSMD1 (Hsa)
- rora.S: implicated via orthology, IEA based on RORA (Hsa)
- muc5ac.S: marker via orthology, IEA based on MUC5AC (Hsa)
- adam13.L: implicated via orthology, IEA based on ADAM33 (Hsa)
- sftpb.L: implicated via orthology, IEA based on SFTPB (Hsa)
- ctla4.L: implicated via orthology, IEA based on CTLA4 (Hsa) | marker via orthology, IEA based on CTLA4 (Hsa)
- ptger2.S: implicated via orthology, IEA based on PTGER2 (Hsa)
- cxcr3.L: marker via orthology, IEA based on CXCR3 (Hsa)
- cat.3.L: marker via orthology, IEA based on CAT (Hsa)
- hykk.L: implicated via orthology, IEA based on HYKK (Hsa)
- serpine2.L: implicated via orthology, IEA based on SERPINE2 (Hsa)
- ace.L: implicated via orthology, IEA based on ACE (Hsa)
- rtel1.L: implicated via orthology, IEA based on RTEL1 (Hsa)
- ctss.S: implicated via orthology, IEA based on CTSS (Hsa) | marker via orthology, IEA based on CTSS (Hsa)
- mapk8.L: marker via orthology, IEA based on MAPK8 (Hsa)
- tns1.S: marker via orthology, IEA based on TNS1 (Hsa)
- c5ar1.L: marker via orthology, IEA based on C5AR1 (Hsa)
- sox5.S: implicated via orthology, IEA based on SOX5 (Hsa)
- adam9.L: marker via orthology, IEA based on ADAM9 (Hsa)
- sox5.L: implicated via orthology, IEA based on SOX5 (Hsa)
- sftpa1.L (surfactant protein A1 L homeolog): marker via orthology, IEA based on SFTPA1 (Hsa) | implicated via orthology, IEA based on SFTPA1 (Hsa)
- il13ra1.L: implicated via orthology, IEA based on IL13RA1 (Hsa)
- cyp2r1.S: implicated via orthology, IEA based on CYP2R1 (Hsa)
- mpo.L: marker via orthology, IEA based on MPO (Hsa)
- hmox1.S: implicated via orthology, IEA based on HMOX1 (Hsa)
- il1b.S: implicated via orthology, IEA based on IL1B (Hsa)
- gzma.L: marker via orthology, IEA based on GZMA (Hsa)
- vegfa.S: marker via orthology, IEA based on VEGFA (Hsa)
- map2k4.L: marker via orthology, IEA based on MAP2K4 (Hsa)
- htr2a.S: implicated via orthology, IEA based on HTR2A (Hsa)
- serpina1.S: implicated via orthology, IEA based on SERPINA1 (Hsa)
- nos1.S: marker via orthology, IEA based on NOS1 (Hsa)
- gzma.S: marker via orthology, IEA based on GZMA (Hsa)
- lrrc32.S: marker via orthology, IEA based on LRRC32 (Hsa)
- gc.S: implicated via orthology, IEA based on GC (Hsa)
- il1b.L: implicated via orthology, IEA based on IL1B (Hsa)
- bambi.L (BMP and activin membrane-bound inhibitor L homeolog): marker via orthology, IEA based on BAMBI (Hsa)
- tgfb1.S: marker via orthology, IEA based on TGFB1 (Hsa) | implicated via orthology, IEA based on TGFB1 (Hsa)
- f2rl1.S: implicated via orthology, IEA based on F2RL1 (Hsa)
- tnf.S: implicated via orthology, IEA based on TNF (Hsa)
- sftpc.L: implicated via orthology, IEA based on SFTPC (Hsa)
- chrna5.L: implicated via orthology, IEA based on CHRNA5 (Hsa)
- serpina1.L: implicated via orthology, IEA based on SERPINA1 (Hsa)
- ntrk1.S: marker via orthology, IEA based on NTRK1 (Hsa)
- tmem18.S: implicated via orthology, IEA based on TMEM18 (Hsa)
- ephx1.S: implicated via orthology, IEA based on EPHX1 (Hsa)
- muc5ac.L: marker via orthology, IEA based on MUC5AC (Hsa)
- f2.S (coagulation factor II, thrombin S homeolog): marker via orthology, IEA based on F2 (Hsa)
- nr3c1.L: marker via orthology, IEA based on NR3C1 (Hsa)
- cd86.L: implicated via orthology, IEA based on CD86 (Hsa) | marker via orthology, IEA based on CD86 (Hsa)
- clca1.L: implicated via orthology, IEA based on CLCA1 (Hsa) | marker via orthology, IEA based on CLCA1 (Hsa)
- kdr.S: marker via orthology, IEA based on KDR (Hsa)
- cxcr3.S: marker via orthology, IEA based on CXCR3 (Hsa)
- mapt.L: implicated via orthology, IEA based on MAPT (Hsa)
- mcam.L: marker via orthology, IEA based on MCAM (Hsa)
- mmp9.S: implicated via orthology, IEA based on MMP9 (Hsa) | marker via orthology, IEA based on MMP9 (Hsa)
- fto.L: implicated via orthology, IEA based on FTO (Hsa)
- cd86.S: implicated via orthology, IEA based on CD86 (Hsa) | marker via orthology, IEA based on CD86 (Hsa)
- glcci1.S: implicated via orthology, IEA based on GLCCI1 (Hsa)
- ctla4.S: implicated via orthology, IEA based on CTLA4 (Hsa) | marker via orthology, IEA based on CTLA4 (Hsa)
- ephx1.L (epoxide hydrolase 1, microsomal (xenobiotic) L homeolog): implicated via orthology, IEA based on EPHX1 (Hsa)
- nfe2l2.S: implicated via orthology, IEA based on NFE2L2 (Hsa)
- cyp2r1.L: implicated via orthology, IEA based on CYP2R1 (Hsa)
- lepr.L: implicated via orthology, IEA based on LEPR (Hsa) | marker via orthology, IEA based on LEPR (Hsa)
- hhip.L: implicated via orthology, IEA based on HHIP (Hsa)
- map2k4.S: marker via orthology, IEA based on MAP2K4 (Hsa)
- nod1.S: marker via orthology, IEA based on NOD1 (Hsa)
- adam13.S: implicated via orthology, IEA based on ADAM33 (Hsa)
- xrcc5.L: implicated via orthology, IEA based on XRCC5 (Hsa)
- ntf3.S: marker via orthology, IEA based on NTF3 (Hsa)
- glcci1.L: implicated via orthology, IEA based on GLCCI1 (Hsa)
- cyp1a1.L: implicated via orthology, IEA based on CYP1A1 (Hsa)
- cyp27b1.L: implicated via orthology, IEA based on CYP27B1 (Hsa)
- tmem18.L: implicated via orthology, IEA based on TMEM18 (Hsa)
- il16.L: marker via orthology, IEA based on IL16 (Hsa)
- crp.L: marker via orthology, IEA based on CRP (Hsa)
- adrb1.L: implicated via orthology, IEA based on ADRB1 (Hsa)
- f2rl1.L: implicated via orthology, IEA based on F2RL1 (Hsa)
- nfe2l2.L: implicated via orthology, IEA based on NFE2L2 (Hsa)
- pde4d.S: implicated via orthology, IEA based on PDE4D (Hsa)
- ntrk1.L: marker via orthology, IEA based on NTRK1 (Hsa)
- serpine1.L: marker via orthology, IEA based on SERPINE1 (Hsa)
- ptgs2.S: marker via orthology, IEA based on PTGS2 (Hsa)
- tnfrsf1a.L: marker via orthology, IEA based on TNFRSF1A (Hsa)
- ccl5.S (chemokine (C-C motif) ligand 5 S homeolog): marker via orthology, IEA based on CCL5 (Hsa)
- il16.S: marker via orthology, IEA based on IL16 (Hsa)
- cd28.S (CD28 molecule S homeolog): marker via orthology, IEA based on CD28 (Hsa)
- crp.4.L (C-reactive protein, pentraxin-related, gene 4 L homeolog): marker via orthology, IEA based on CRP (Hsa)
- mmp9.2.S: implicated via orthology, IEA based on MMP9 (Hsa) | marker via orthology, IEA based on MMP9 (Hsa)
- kdr.L: marker via orthology, IEA based on KDR (Hsa)
- bdkrb2.S: implicated via orthology, IEA based on BDKRB2 (Hsa)
- abcc1.L: marker via orthology, IEA based on ABCC1 (Hsa)
- nos2.S: marker via orthology, IEA based on NOS2 (Hsa)
- cyp2k4.4.L: implicated via orthology, IEA based on CYP2E1 (Hsa)
- adam9.S: marker via orthology, IEA based on ADAM9 (Hsa)
- hspa4.L: marker via orthology, IEA based on HSPA4 (Hsa)
- htr2a.L: implicated via orthology, IEA based on HTR2A (Hsa)
- fam13a.S: implicated via orthology, IEA based on FAM13A (Hsa)
- trpa1.L: implicated via orthology, IEA based on TRPA1 (Hsa)
- c3.S: marker via orthology, IEA based on C3 (Hsa)
- chrm3.L: implicated via orthology, IEA based on CHRM3 (Hsa)
- egr1.S: marker via orthology, IEA based on EGR1 (Hsa)
- egfr.S: marker via orthology, IEA based on EGFR (Hsa)
- bdkrb2.L: implicated via orthology, IEA based on BDKRB2 (Hsa)
- selp.L: marker via orthology, IEA based on SELP (Hsa)
- cat.2.L: marker via orthology, IEA based on CAT (Hsa)
- bambi.S: marker via orthology, IEA based on BAMBI (Hsa)
- gstm1.S: implicated via orthology, IEA based on GSTM1 (Hsa) | marker via orthology, IEA based on GSTM1 (Hsa)
- crhr1.2.S (corticotropin releasing hormone receptor 1, gene 2 S homeolog): implicated via orthology, IEA based on CRHR1 (Hsa)
- htr4.S: implicated via orthology, IEA based on HTR4 (Hsa)
- selp.S: marker via orthology, IEA based on SELP (Hsa)
- nr3c1.S: marker via orthology, IEA based on NR3C1 (Hsa)
- hspa1a.S: implicated via orthology, IEA based on HSPA1A (Hsa)
- cat.3.S: marker via orthology, IEA based on CAT (Hsa)
- ccl5.L: marker via orthology, IEA based on CCL5 (Hsa)
- htr4.L: implicated via orthology, IEA based on HTR4 (Hsa)
- mpo.S: marker via orthology, IEA based on MPO (Hsa)
- adrb2.L: marker via orthology, IEA based on ADRB2 (Hsa) | implicated via orthology, IEA based on ADRB2 (Hsa)
- grin2b.L: implicated via orthology, IEA based on GRIN2B (Hsa)
- nod1p.L: marker via orthology, IEA based on NOD1 (Hsa)
- hspa1a.L: implicated via orthology, IEA based on HSPA1A (Hsa)
- il5ra.L: marker via orthology, IEA based on IL5RA (Hsa)
- cxcl10.S: marker via orthology, IEA based on CXCL10 (Hsa)
- clca1.3.L: implicated via orthology, IEA based on CLCA1 (Hsa) | marker via orthology, IEA based on CLCA1 (Hsa)
- adipoq.L: marker via orthology, IEA based on ADIPOQ (Hsa)
- il6.S: marker via orthology, IEA based on IL6 (Hsa)
- il5ra.S: marker via orthology, IEA based on IL5RA (Hsa)
- vegfa.L (vascular endothelial growth factor A L homeolog): marker via orthology, IEA based on VEGFA (Hsa)
- grik5.L: implicated via orthology, IEA based on GRIK5 (Hsa)
- csmd1.S: implicated via orthology, IEA based on CSMD1 (Hsa)
- mmp9.2.L: marker via orthology, IEA based on MMP9 (Hsa) | implicated via orthology, IEA based on MMP9 (Hsa)
- ppargc1a.S: marker via orthology, IEA based on PPARGC1A (Hsa)
- lep.S: implicated via orthology, IEA based on LEP (Hsa) | marker via orthology, IEA based on LEP (Hsa)
- sod3.S: implicated via orthology, IEA based on SOD3 (Hsa)
- mapk8.S: marker via orthology, IEA based on MAPK8 (Hsa)
- adipoq.S: marker via orthology, IEA based on ADIPOQ (Hsa)
- cftr.S (cystic fibrosis transmembrane conductance regulator S homeolog): implicated via orthology, IEA based on CFTR (Hsa)
- cat.L: marker via orthology, IEA based on CAT (Hsa)
- cxcl10.L: marker via orthology, IEA based on CXCL10 (Hsa)
- mapt.S: implicated via orthology, IEA based on MAPT (Hsa)
- cat.2.S: marker via orthology, IEA based on CAT (Hsa)
- lepr.S: marker via orthology, IEA based on LEPR (Hsa) | implicated via orthology, IEA based on LEPR (Hsa)
- hmox1.L (heme oxygenase 1 L homeolog): implicated via orthology, IEA based on HMOX1 (Hsa)
- gstp1.L: implicated via orthology, IEA based on GSTP1 (Hsa)
- hspa4.S: marker via orthology, IEA based on HSPA4 (Hsa)
- c5.L: marker via orthology, IEA based on C5 (Hsa)
- pid1.L: marker via orthology, IEA based on PID1 (Hsa) | implicated via orthology, IEA based on PID1 (Hsa)
- pde4d.L: implicated via orthology, IEA based on PDE4D (Hsa)
- fam13a.L: implicated via orthology, IEA based on FAM13A (Hsa)
- tnfrsf1a.S: marker via orthology, IEA based on TNFRSF1A (Hsa)
- il18.L: marker via orthology, IEA based on IL18 (Hsa)
- chrna5.S: implicated via orthology, IEA based on CHRNA5 (Hsa)
- lep.L: implicated via orthology, IEA based on LEP (Hsa) | marker via orthology, IEA based on LEP (Hsa)
- cftr.L: implicated via orthology, IEA based on CFTR (Hsa)
- cyp27b1.S: implicated via orthology, IEA based on CYP27B1 (Hsa)
- chrna7.L (cholinergic receptor, nicotinic alpha 7 L homeolog): implicated via orthology, IEA based on CHRNA7 (Hsa)
- edn1.L: implicated via orthology, IEA based on EDN1 (Hsa)
- f2.L: marker via orthology, IEA based on F2 (Hsa)
- il13ra1.S: implicated via orthology, IEA based on IL13RA1 (Hsa)
- trpa1.S (transient receptor potential cation channel, subfamily A, member 1 S homeolog): implicated via orthology, IEA based on TRPA1 (Hsa)
- egfr.L: marker via orthology, IEA based on EGFR (Hsa)
- sftpc.S: implicated via orthology, IEA based on SFTPC (Hsa)
- crp.2.L: marker via orthology, IEA based on CRP (Hsa)
- ntf3.L: marker via orthology, IEA based on NTF3 (Hsa)
- flt1.S: marker via orthology, IEA based on FLT1 (Hsa)
- tnf.L: implicated via orthology, IEA based on TNF (Hsa)
- gsr.L: implicated via orthology, IEA based on GSR (Hsa)
- cyp1a1.S: implicated via orthology, IEA based on CYP1A1 (Hsa)
- cd40.L: marker via orthology, IEA based on CD40 (Hsa)
- tns1.L: marker via orthology, IEA based on TNS1 (Hsa)
- nos2.L: marker via orthology, IEA based on NOS2 (Hsa)
- col1a1.L: marker via orthology, IEA based on COL1A1 (Hsa)
- il6.L: marker via orthology, IEA based on IL6 (Hsa)
- hhip.S: implicated via orthology, IEA based on HHIP (Hsa)
- egr1.L (early growth response 1 L homeolog): marker via orthology, IEA based on EGR1 (Hsa)
- cd28.L: marker via orthology, IEA based on CD28 (Hsa)
- slc6a4l.S: implicated via orthology, IEA based on SLC6A4 (Hsa)
- c5ar1.S: marker via orthology, IEA based on C5AR1 (Hsa)
- slc6a4.S: implicated via orthology, IEA based on SLC6A4 (Hsa)
- il18.S: marker via orthology, IEA based on IL18 (Hsa)
- ppargc1a.L (PPARG coactivator 1 alpha L homeolog): marker via orthology, IEA based on PPARGC1A (Hsa)
- keap1.S (kelch like ECH associated protein 1 S homeolog): implicated via orthology, IEA based on KEAP1 (Hsa)
- adrb2.S: implicated via orthology, IEA based on ADRB2 (Hsa) | marker via orthology, IEA based on ADRB2 (Hsa)
- sftpb.S (surfactant, pulmonary-associated protein B S homeolog): implicated via orthology, IEA based on SFTPB (Hsa)
- lrrc32.L (leucine rich repeat containing 32, gene 1 L homeolog): marker via orthology, IEA based on LRRC32 (Hsa)
- adrb1.S: implicated via orthology, IEA based on ADRB1 (Hsa)
- flt1.L: marker via orthology, IEA based on FLT1 (Hsa)
- gstcd.L: implicated via orthology, IEA based on GSTCD (Hsa)
- tgfb1.L (transforming growth factor beta 1 L homeolog): marker via orthology, IEA based on TGFB1 (Hsa) | implicated via orthology, IEA based on TGFB1 (Hsa)
- cyba.S: implicated via orthology, IEA based on CYBA (Hsa)
- hdac8.L: marker via orthology, IEA based on HDAC8 (Hsa)
- col1a1.S: marker via orthology, IEA based on COL1A1 (Hsa)
- ptgs2.L: marker via orthology, IEA based on PTGS2 (Hsa)
- serpine1.S: marker via orthology, IEA based on SERPINE1 (Hsa)
- slc6a4.L: implicated via orthology, IEA based on SLC6A4 (Hsa)
- gstt1.L: implicated via orthology, IEA based on GSTT1 (Hsa)
- cd40.S: marker via orthology, IEA based on CD40 (Hsa)
- crp.2.S: marker via orthology, IEA based on CRP (Hsa)
- ptger2.L: implicated via orthology, IEA based on PTGER2 (Hsa)
- serpine2.S (serpin peptidase inhibitor, clade E (nexin, plasminogen activator inhibitor type 1), member 2 S homeolog): implicated via orthology, IEA based on SERPINE2 (Hsa)
- pid1.S: marker via orthology, IEA based on PID1 (Hsa) | implicated via orthology, IEA based on PID1 (Hsa)
- mcam.S: marker via orthology, IEA based on MCAM (Hsa)
- nos1.L: marker via orthology, IEA based on NOS1 (Hsa)
- lrp1b.L: implicated via orthology, IEA based on LRP1B (Hsa)
- rora.L: implicated via orthology, IEA based on RORA (Hsa)
- ireb2.L: implicated via orthology, IEA based on IREB2 (Hsa) | marker via orthology, IEA based on IREB2 (Hsa)
- ctss.L: marker via orthology, IEA based on CTSS (Hsa) | implicated via orthology, IEA based on CTSS (Hsa)
- chit1.S: marker via orthology, IEA based on CHIT1 (Hsa)
- prnp.L: implicated via orthology, IEA based on PRNP (Hsa)
- clca1.2.L: marker via orthology, IEA based on CLCA1 (Hsa) | implicated via orthology, IEA based on CLCA1 (Hsa)
- nqo1.L (NAD(P)H dehydrogenase, quinone 1 L homeolog): implicated via orthology, IEA based on NQO1 (Hsa)
- chrna7.S: implicated via orthology, IEA based on CHRNA7 (Hsa)
- mbl2.L: marker via orthology, IEA based on MBL2 (Hsa)

Further genes annotated to more specific terms (11):
smpd3.L, csf3.L, smpd3.S, mmp1.S, clptm1l.S, mmp1.L, ins.L, ins.S, alb.S, alb.L, csf3.S

Disease: chronic obstructive pulmonary disease
An obstructive lung disease that is a chronic and progressive disorder of small airways in the lungs and that is characterized by irreversible airflow obstruction, typically identified by reductions in quantitative spirometric indices, induced forced expiratory volume at 1 second (FEV1) and the ratio of FEV1 to forced vital capacity (less than 0.7 is diagnostic of COPD). Lung volume is increased and pulmonary hypertension may occur. The pathologic changes result in the disruption of the airflow in the bronchial airways. Signs and symptoms include shortness of breath, wheezing, productive cough and chest tightness. COPD is a consequence (an end result) of chronic bronchitis, emphysema or both.
Identifier: DOID:3083
Synonyms: Chronic Airflow Obstruction; Chronic Airflow Obstructions; Chronic Obstructive Airway Disease; Chronic Obstructive Lung Disease; COAD; COLD
Parent terms: is a obstructive lung disease
Child terms with annotated genes: pulmonary emphysema (40)
